# CD40 Ligand

Organism: Homo sapiens
Source: Enrichr library PhenGenI Association 2021
Set type: genes mapped to variants associated with a trait
Resource: https://www.ncbi.nlm.nih.gov/gap/phegeni

Genes (53):
- ARL6IP1P3 (ARF like GTPase 6 interacting protein 1 pseudogene 3)
- PDHA2 (pyruvate dehydrogenase E1 subunit alpha 2)
- DACH1 (dachshund family transcription factor 1)
- LINC00904 (long independently transcribed non-coding RNA 904)
- RPL26P21 (ribosomal protein L26 pseudogene 21)
- LINC00290 (long independently transcribed non-coding RNA 290)
- UFM1 (ubiquitin fold modifier 1)
- MSL3B (MSL complex subunit 3B)
- GABRB2 (gamma-aminobutyric acid type A receptor subunit beta2)
- MAGI1 (membrane associated guanylate kinase, WW and PDZ domain containing 1)
- IL20RA (interleukin 20 receptor subunit alpha)
- PGAM5P1 (PGAM family member 5, mitochondrial serine/threonine protein phosphatase pseudogene 1)
- SMAP1 (small ArfGAP 1)
- NHEG1 (neuroblastoma highly expressed DDX5 stabilizing lncRNA 1)
- TRPM8 (transient receptor potential cation channel subfamily M member 8)
- VPS41 (VPS41 subunit of HOPS complex)
- LINC00571 (long independently transcribed non-coding RNA 571)
- ANP32A-IT1 (ANP32A intronic transcript 1)
- CNTN5 (contactin 5)
- H2ACP1 (H2AC histone family pseudogene 1)
- MYT1L-AS1 (MYT1L antisense RNA 1)
- ARL6IP6 (ARF like GTPase 6 interacting protein 6)
- TMEM74 (transmembrane protein 74)
- LOC101928373 (uncharacterized LOC101928373)
- SLC37A1 (solute carrier family 37 member 1)
- HSPA8P8 (heat shock protein family A (Hsp70) member 8 pseudogene 8)
- LINC01250 (long independently transcribed non-coding RNA 1250)
- RNU6-34P (RNA, U6 small nuclear 34, pseudogene)
- PRPF40A (pre-mRNA processing factor 40A)
- RBMX2P4 (RBMX2 pseudogene 4)
- GTF3AP6 (general transcription factor IIIA pseudogene 6)
- RPL6P18 (ribosomal protein L6 pseudogene 18)
- CPA6 (carboxypeptidase A6)
- SERTM1 (serine rich and transmembrane domain containing 1)
- HIF1A (hypoxia inducible factor 1 subunit alpha)
- PER3P1 (PER3 pseudogene 1)
- TMPRSS15 (transmembrane serine protease 15)
- ZNF599 (zinc finger protein 599)
- METTL21EP (methyltransferase like 21E, pseudogene)
- SLC25A6P6 (solute carrier family 25 member 6 pseudogene 6)
- CASC15 (cancer susceptibility 15)
- EMC2 (ER membrane protein complex subunit 2)
- PDE7B (phosphodiesterase 7B)
- FAM117B (family with sequence similarity 117 member B)
- HDGFL1 (HDGF like 1)
- TMEM232 (transmembrane protein 232)
- LOC90768
- SPESP1 (sperm equatorial segment protein 1)
- EPB41L2 (erythrocyte membrane protein band 4.1 like 2)
- KCND2 (potassium voltage-gated channel subfamily D member 2)
- MIR5579 (microRNA 5579)
- SLC10A2 (solute carrier family 10 member 2)
- KLF3-AS1 (KLF3 antisense RNA 1)
